Organism: Homo sapiens
Source: DSigDB
Evidence: text mining of abstracts

Genes named with it (1):
- SLC7A1 (solute carrier family 7 member 1): PMID 23685225, 23857141, 22237600, 24433892, 24512231, 23061282

Compound: 4-HYDROXYBENZOIC ACID
